Decreased Circulating Lactate Level MP:0013404
Mus musculus, Enrichr library MGI Mammalian Phenotype Level 4 2024

Set type: genes associated with a phenotype
Resource: http://www.informatics.jax.org/

Genes (12):
- Cebpd (CCAAT/enhancer binding protein delta)
- Ednrb (endothelin receptor type B)
- Klf15 (Kruppel-like transcription factor 15)
- Lmna (lamin A)
- Oxct1 (3-oxoacid CoA transferase 1)
- Pdk4 (pyruvate dehydrogenase kinase, isoenzyme 4)
- Pfkm (phosphofructokinase, muscle)
- Slc13a5 (solute carrier family 13 (sodium-dependent citrate transporter), member 5)
- Sod2 (superoxide dismutase 2, mitochondrial)
- Tmlhe (trimethyllysine hydroxylase, epsilon)
- Ucp2 (uncoupling protein 2 (mitochondrial, proton carrier))
- Wdr45 (WD repeat domain 45)
